# trimethylamine receptor activity

Organism: Gallus gallus
Source: Gene Ontology annotations
Aspect: molecular function
Evidence codes: IEA electronic annotation

Combining with the biogenic amine trimethylamine to initiate a change in cell activity.

Genes annotated directly (1):
- A0A8V0XNW2: enables, IEA

Identifier: GO:1990081
Parent terms: is a trace-amine receptor activity
